Gene list: Lung v1-L2-Capillary Intermediate 2
Species: Homo sapiens
Database: Enrichr library Azimuth 2023
Set type: marker genes of a cell type
Resource: https://azimuth.hubmapconsortium.org/

Genes (9):
- ARHGAP29 (Rho GTPase activating protein 29)
- GALNT18 (polypeptide N-acetylgalactosaminyltransferase 18)
- PECAM1 (platelet and endothelial cell adhesion molecule 1)
- RALA (RAS like proto-oncogene A)
- SH3BP5 (SH3 domain binding protein 5)
- SRSF11 (serine and arginine rich splicing factor 11)
- VAT1 (vesicle amine transport 1)
- WWTR1 (WW domain containing transcription regulator 1)
- YWHAB (tyrosine 3-monooxygenase/tryptophan 5-monooxygenase activation protein beta)
